protein phosphatase regulator activity (GO:0019888)
Caenorhabditis elegans, WormEnrichr library GO Molecular Function GeneRIF Predicted zscore

Set type: genes predicted for the term from their co-expression with genes already linked to it

Genes (200):
afd-1, ama-1, apc-17, atl-1, atm-1, attf-3, B0511.12, baz-2, bet-1, bltp-2, bug-1, C06B8.7, C32D5.10, cam-1, cbp-1, cdh-1, cdh-4, ceh-44, chd-3, chd-7, che-3, cip-2A, cla-1, clr-1, cls-3,
cmtr-1, cnt-2, csk-1, daf-1, daf-15, daf-19, daf-2, daf-4, ddr-2, dgk-4, dhhc-8, din-1, dip-2, dpy-21, dpy-28, dys-1, egl-27, ehs-1, emb-5, F07C6.4, F25B4.3, F25G6.1, F26F12.3, F39C12.1, F46H5.4,
F54B3.1, F54C8.6, fhip-1, fmi-1, fmil-1, fnip-2, frm-1, fzr-1, gei-17, gei-8, grk-1, hecd-1, him-1, hmp-1, hmp-2, hmr-1, hpo-11, jac-1, K09F5.6, K10C3.4, kin-4, lat-1, let-363, let-526, let-711,
let-765, lin-13, lin-36, lin-59, lrk-1, lrp-2, lst-6, M01B12.4, M02E1.1, M03C11.3, maco-1, madd-2, magi-1, magu-1, mask-1, max-1, mbk-2, mel-11, mel-28, mep-1, met-2, mig-38, miz-1, mnk-1, mpz-1,
mrck-1, mtm-5, nca-2, nhl-2, nhl-3, nhr-20, nlr-1, nrx-1, nsy-1, nurf-1, osm-3, pac-1, pde-2, pezo-1, phka-1, phkb-1, pis-1, plx-1, plx-2, pqn-41, pqn-87, prp-8, ptc-1, ptp-3, R04E5.8,
rbc-1, rbc-2, rbr-2, rig-4, rin-1, rpi-2, rrf-3, sam-10, sax-2, sax-3, sax-7, scc-3, scpr-1, sdc-3, sel-2, set-16, sin-3, sma-1, sma-9, smc-4, smk-1, snrp-200, snx-13, snx-27, soap-1,
spc-1, src-1, ssl-1, sup-37, sur-2, T04C9.1, T24B8.7, T28B11.1, tbc-9, ten-1, tftc-1, tol-1, tra-2, tres-1, trpp-9, trr-1, ttc-17, ubr-4, ubr-5, unc-16, unc-2, unc-26, unc-33, unc-34, unc-40,
unc-44, unc-70, unc-71, unc-73, unc-79, vab-1, vps-11, vps-50, W07E11.1, wdfy-3, wnk-1, xpo-1, Y32H12A.8, Y39G10AR.11, Y50D7A.8, Y57G11C.18, Y60A3A.11, Y64G10A.7, Y75B8A.13, Y75B8A.19, Y79H2A.3, zfp-1, ZK688.5, zoo-1, zyg-9
